Structure: pancreas branching epithelium trunk
Species: Mus musculus
Database: Alliance of Genome Resources curated wild-type expression
Identifier: EMAPA:35650
Parent terms: part of pancreas epithelium
Aspect: anatomical structure

Genes expressed here (84):
- Gast (gastrin): (TS22, RNA in situ) PMID:18554416
- Mlxipl (MLX interacting protein-like): (TS22, RNA in situ) PMID:17609113; (TS22, RNA in situ) PMID:18554416
- Ttr (transthyretin): (TS22, RNA in situ) PMID:18554416
- Neurog3 (neurogenin 3): (TS21, immunohistochemistry) PMID:17609113; (TS20, immunohistochemistry) PMID:17609113; 4 more
- Scgn (secretagogin, EF-hand calcium binding protein): (TS22, RNA in situ) PMID:18554416
- Aplp1 (amyloid beta precursor like protein 1): (TS22, RNA in situ) PMID:18554416
- Nkx2-2 (NK2 homeobox 2): (TS22, RNA in situ) PMID:18554416
- Celf3 (CUGBP, Elav-like family member 3): (TS22, RNA in situ) PMID:18554416
- Abcb9 (ATP-binding cassette, sub-family B member 9): (TS22, RNA in situ) PMID:18554416
- Cda (cytidine deaminase): (TS22, RNA in situ) PMID:18554416
- Pax4 (paired box 4): (TS22, RNA in situ) PMID:17609113
- Pax6 (paired box 6): (TS22, RNA in situ) PMID:17609113; (TS22, RNA in situ) PMID:18554416
- Grik5 (glutamate receptor, ionotropic, kainate 5 (gamma 2)): (TS22, RNA in situ) PMID:18554416
- Gpd2 (glycerol phosphate dehydrogenase 2, mitochondrial): (TS22, RNA in situ) PMID:18554416
- Hmgn3 (high mobility group nucleosomal binding domain 3): (TS22, RNA in situ) PMID:18554416
- Arg1 (arginase, liver): (TS22, RNA in situ) PMID:18554416
- Pla2g2f (phospholipase A2, group IIF): (TS22, RNA in situ) PMID:18554416
- Slc38a5 (solute carrier family 38, member 5): (TS22, RNA in situ) PMID:18554416
- Fxyd3 (FXYD domain-containing ion transport regulator 3): (TS22, RNA in situ) PMID:18554416
- Slc36a1 (solute carrier family 36 (proton/amino acid symporter), member 1): (TS22, RNA in situ) PMID:18554416
- Gck (glucokinase): (TS22, RNA in situ) PMID:18554416
- Dnajc12 (DnaJ heat shock protein family (Hsp40) member C12): (TS22, RNA in situ) PMID:18554416
- Slc2a2 (solute carrier family 2 (facilitated glucose transporter), member 2): (TS22, RNA in situ) PMID:18554416
- Gcg (glucagon): (TS22, RNA in situ) PMID:18554416
- Gadd45g (growth arrest and DNA-damage-inducible 45 gamma): (TS22, RNA in situ) PMID:18554416
- Irx2 (Iroquois homeobox 2): (TS22, RNA in situ) PMID:18554416
- Hepacam2 (HEPACAM family member 2): (TS22, RNA in situ) PMID:18554416
- Scg2 (secretogranin II): (TS22, RNA in situ) PMID:18554416
- Glb1l2 (galactosidase, beta 1-like 2): (TS22, RNA in situ) PMID:18554416
- Pdx1 (pancreatic and duodenal homeobox 1): (TS22, RNA in situ) PMID:18554416; (TS22, immunohistochemistry) PMID:27349930
- Arx (aristaless related homeobox): (TS22, RNA in situ) PMID:17609113; (TS22, RNA in situ) PMID:18554416
- Pde1c (phosphodiesterase 1C): (TS22, RNA in situ) PMID:18554416
- Btg2 (BTG anti-proliferation factor 2): (TS22, RNA in situ) PMID:18554416
- Cck (cholecystokinin): (TS22, RNA in situ) PMID:18554416
- Neurod1 (neurogenic differentiation 1): (TS22, RNA in situ) PMID:18554416; (TS22, RNA in situ) PMID:17609113
- Adamts1 (ADAM metallopeptidase with thrombospondin type 1 motif 1): (TS22, RNA in situ) PMID:18554416
- Prodh2 (proline dehydrogenase (oxidase) 2): (TS22, RNA in situ) PMID:18554416
- C2cd4c (C2 calcium-dependent domain containing 4C): (TS22, knock-in reporter) PMID:27349930
- Pcsk1 (proprotein convertase subtilisin/kexin type 1): (TS22, RNA in situ) PMID:18554416
- Vdr (vitamin D (1,25-dihydroxyvitamin D3) receptor): (TS22, RNA in situ) PMID:17609113
- Egr1 (early growth response 1): (TS22, RNA in situ) PMID:18554416
- Gdap1l1 (ganglioside-induced differentiation-associated protein 1-like 1): (TS22, RNA in situ) PMID:18554416
- Rbp4 (retinol binding protein 4, plasma): (TS22, RNA in situ) PMID:18554416
- Ghrl (ghrelin): (TS22, RNA in situ) PMID:18554416
- Scg3 (secretogranin III): (TS22, RNA in situ) PMID:18554416
- Dusp10 (dual specificity phosphatase 10): (TS22, RNA in situ) PMID:18554416
- Clxn (calaxin): (TS22, RNA in situ) PMID:18554416
- Myt1 (myelin transcription factor 1): (TS22, RNA in situ) PMID:17609113; (TS22, RNA in situ) PMID:18554416
- Insrr (insulin receptor-related receptor): (TS22, RNA in situ) PMID:18554416
- Pou3f4 (POU domain, class 3, transcription factor 4): (TS22, RNA in situ) PMID:17609113; (TS22, RNA in situ) PMID:18554416
- Lhx1 (LIM homeobox protein 1): (TS22, RNA in situ) PMID:18554416
- Tekt2 (tektin 2): (TS22, RNA in situ) PMID:18554416
- Sox9 (SRY (sex determining region Y)-box 9): (TS22, RNA in situ) PMID:18554416
- Iapp (islet amyloid polypeptide): (TS22, RNA in situ) PMID:18554416
- Pamr1 (peptidase domain containing associated with muscle regeneration 1): (TS22, RNA in situ) PMID:18554416
- Syt13 (synaptotagmin XIII): (TS22, RNA in situ) PMID:18554416
- Gpx3 (glutathione peroxidase 3): (TS22, RNA in situ) PMID:18554416
- Cdkn1a (cyclin dependent kinase inhibitor 1A): (TS22, RNA in situ) PMID:18554416
- Nkx6-1 (NK6 homeobox 1): (TS22, immunohistochemistry) PMID:23471965
- Mageh1 (MAGE family member H1): (TS22, RNA in situ) PMID:18554416
- Ush1c (USH1 protein network component harmonin): (TS22, RNA in situ) PMID:18554416
- Ppp1r1a (protein phosphatase 1, regulatory inhibitor subunit 1A): (TS22, RNA in situ) PMID:18554416
- Entpd3 (ectonucleoside triphosphate diphosphohydrolase 3): (TS22, RNA in situ) PMID:18554416
- Mafb (MAF bZIP transcription factor B): (TS22, RNA in situ) PMID:17609113
- Abcc8 (ATP-binding cassette, sub-family C member 8): (TS22, RNA in situ) PMID:18554416
- Slc7a14 (solute carrier family 7 (cationic amino acid transporter, y+ system), member 14): (TS22, RNA in situ) PMID:18554416
- Pcsk2 (proprotein convertase subtilisin/kexin type 2): (TS22, RNA in situ) PMID:18554416
- Sertad4b (SERTA domain containing 4B): (TS22, RNA in situ) PMID:18554416
- Chgb (chromogranin B): (TS22, RNA in situ) PMID:18554416
- Vwa5b2 (von Willebrand factor A domain containing 5B2): (TS22, RNA in situ) PMID:18554416
- Pam (peptidylglycine alpha-amidating monooxygenase): (TS22, RNA in situ) PMID:18554416
- Hap1 (huntingtin-associated protein 1): (TS22, RNA in situ) PMID:18554416
- Pcsk1n (proprotein convertase subtilisin/kexin type 1 inhibitor): (TS22, RNA in situ) PMID:18554416
- Foxa2 (forkhead box A2): (TS22, immunohistochemistry) PMID:23471965
- Sphkap (SPHK1 interactor, AKAP domain containing): (TS22, RNA in situ) PMID:18554416
- Isl1 (ISL1 transcription factor, LIM/homeodomain): (TS22, RNA in situ) PMID:17609113; (TS22, RNA in situ) PMID:18554416
- Pyy (peptide YY): (TS22, RNA in situ) PMID:18554416
- Hes6 (hairy and enhancer of split 6): (TS22, RNA in situ) PMID:18554416
- Cryba2 (crystallin, beta A2): (TS22, RNA in situ) PMID:18554416
- Pacrg (PARK2 co-regulated): (TS22, RNA in situ) PMID:18554416
- Chga (chromogranin A): (TS22, RNA in situ) PMID:18554416
- Ins2 (insulin II): (TS22, RNA in situ) PMID:18554416
- Fos (Fos proto-oncogene, AP-1 transcription factor subunit): (TS22, RNA in situ) PMID:18554416
- Rem2 (rad and gem related GTP binding protein 2): (TS22, RNA in situ) PMID:18554416
